# Cerebral_cortex (part 6 of 6)

Organism: Homo sapiens
Source: Enrichr library Jensen TISSUES
Set type: genes or proteins expressed in a tissue or cell type
Resource: http://tissues.jensenlab.org/

Genes, continued:
C16orf78, ADAMTS5, WDR4, NGLY1, CGAS, SLC22A24, GGACT, RELB, SDSL, MRPS17, KCNJ6, SLC40A1, MED9, BATF3, LINC02897, EMP2, COMMD1, HSD17B3, P2RX5, ZNF438, SLC30A7, ABCC12, NRDC, ISX, IRF7,
TMF1, LRRC75A, NBR1, GATA4, ZKSCAN8, TULP2, DIP2B, TRAPPC10, ARID3A, MRPL1, CEND1, TRAPPC12, TTC14, HECTD4, EXOC6, GRIK1, RPL26L1, METTL27, PELI3, E9PPY9, FOXJ1, CXCL12, CACNB2, ROBO3, DNTTIP2,
ZNF714, YI029, RMND5B, RFLNB, METTL18, NAA16, KLHDC3, VWA2, OR10G3, NKX2-2, LPAR2, TPK1, MLF1, CACNB4, OSR1, ESRRG, SETD1A, ASAP3, MYLK4, PABPC3, ZNF212, RTCB, PYGO2, PRSS36, UPB1,
NAA60, NBPF20, ZNF592, UBA3, CYP2E1, LIMS2, NFATC2, FNDC5, S100A1, STRC, GAS2L3, SLX4IP, BNIP2, BNIPL, ANKMY2, PGGHG, ADD3, FMNL2, BTBD18, HNRNPDL, AKAP12, EMC1, DCAF11, MPP3, CEP89,
ATP6V0C, ENTHD1, TMEM232, DHRS11, WFDC1, BOLA2, POU2F3, PINK1, RTL8B, RPLP0, GCNA, PCYOX1L, RNASE7, KIF2B, DNAJC5, GPR19, ZDHHC17, ENPP6, KLHL20, CSNK1D, PCGF3, CLMP, PODNL1, ZNF804A, DFFA,
GPATCH4, HNRNPC, TSKU, PPP1R16A, MAP2K7, PALB2, STOML1, DDX43, MGAT4A, CRB1, PSD, KCNIP2, CYP51A1, SLC30A9, CPA2, TCF7L2, PTRHD1, PTPRA, MIR1-1HG, MED1, SLAIN2, SAMD14, MEF2D, UFM1, TSPAN31,
LY86, RIDA, GMNC, GPBP1, ZDHHC8, LRRFIP2, EIF3G, IBA57-DT, ZNF324, REM1, PTCH2, GTF2IRD2B, SORCS2, HSPA2, RTL8C, MMP14, KDM3A, ATAD3A, EIF4G1, TSR3, MFHAS1, PPP1R17, NSMCE3, RPL12, AGAP5,
MAOB, MYOF, CAVIN2, PADI4, KIAA1549L, NRBF2, MAP1S, LIN9, H2AZ2, FOLH1, UQCRB, GAGE2C, GDPD5, ZNF420, CLEC11A, GON7, WDR90, SLU7, ZNF610, NT5C3B, HHAT, FGGY, ZNHIT3, OCSTAMP, UFL1,
NOS1, SNRNP48, FOXF1, UNC5D, SULF1, CCDC86, UPF3A, SMPD2, VPS37B, ATOH8, LOC388813, KRT20, LRRC37A2, NAA35, ALAS2, TUSC1, RPS7, NMRK2, TPH2, RPS6KC1, SLA, ANKRD7, CCNY, OR8U3, PSMA7,
LOXHD1, CNPPD1, CNRIP1, ERC2, FDX1, SRD5A3, PRDM4, CDPF1, PRDM14, SNX1, DNAH10, CA4, HCRT, TRPC1, GLTPD2, UGT8, FANCL, RAI14, DCAF7, CAT, CARS2, UCMA, BCL2L14, PTPN14, CD72,
SPCS2, IREB2, TRMT61B, HTR1A, PAWR, DUSP11, SPATA2, ANKRD37, RBBP4, SETBP1, RIC8B, TGFBR3, CD163, RFC4, SLC24A4, FIBCD1, PMPCA, PDCL3, OR4N4, NOTCH2, ABHD12B, H2AC8, AFP, BAMBI, SAMD9,
SDF2L1, ZSCAN2, MINDY1, VPS54, CCNT2, REV3L, ANKRA2, SSTR2, USF3, CORO6, RAB4B, CNGA2, CEBPG, POU3F4, ZC3H18, MCRIP1, RRAGC, PKP4, FEM1A, PAM16, MYBBP1A, MB21D2, LIG1, H6PD, MMP21,
OGFOD3, NFIX, CLNS1A, USHBP1, MGAT1, CST4, ZNF771, PHF19, CDC42, PANX1, SGCD, ZFHX3, PTCH1, IFRD1, KPNA7, RIMBP3B, SPTBN1, TAF2, PSMA4, KDM1B, PANK3, MRPS9, NKIRAS1, FAM220A, KCTD18,
RASD2, SNAPC3, JAM3, PANX2, PIP4K2B, CASR, CCBE1, UHRF2, ZC3H6, RNF26, IGFBP6, CXCL2, PRELID2, MTFR1L, PPP2R2B, TEC, NOL11, FLNA, CPN2, MGST3, SUMO3, PGC, NDUFS5, SIPA1, CHP2,
C11orf68, EFR3A, LENG9, SMAD4, TMEM115, ZNF891, USH1C, CASD1, GPR88, DNASE1L1, TMBIM1, TRIB1, ITPRID1, CHODL, CLCN5, CMYA5, MAST3, CNIH3, TNFSF10, ABI1, RPL7, MICU2, BTAF1, UBL7, CRIP1,
USP19, DCTN3, HSFX2, XRCC6, NARS2, UBXN7, MARS1, SUCLA2, ZNF575, RRAS2, PPME1, NXT1, DHPS, NCBP2, B3GNT9, SYCE2, TMEM164, MYL6B, SSBP4, PRUNE2, FAM78A, SLC50A1, UQCRC2, CLCN6, RTL8A,
KIDINS220, C5orf34, SYMPK, KCTD20, ISM1, RPS21, MTHFD2L, YWHAQ, EP300, CTSD, RBL1, INPP1, TMCC2, EIF3A, CPNE9, FBXO5, ENTREP2, RASSF9, FMN2, BZW2, FGF3, ZDHHC5, SYF2, MOB3B, ERV3-1,
SRPK2, STBD1, MS4A2, ELOVL1, RGS11, ZDHHC16, IDUA, MEGF6, NAA40, LRRFIP1, EIF4EBP2, EDA2R, USP42, PRSS1, HIP1, PGBD5, PDCD11, ABCG1, GJA5, CLCA2, SHISA3, SPHK2, SHROOM3, ACOT12, MLIP,
IFT88, H1-1, KCNJ2, ATXN1, PDZD4, ATP1A1, RP1-241P17, SLITRK6, KLHL38, PMP2, RPS6KA1, CYP2C19, NAXD, HYCC2, MPRIP, MS4A6A, GAB3, NLRP14, ACOT13, AOC1, FRYL, GIMAP7, RNF175, ERAP1, ENOPH1,
NVL, ITIH6, SUMF1, EPB41L3, STOM, TES, SLC16A14, ZNF71, FDCSP, DBP, SLC67A2, CASP10, RNH1, A8MV45, ZFR, PPP6C, TANK, ZNF837, ISG20L2, STK17A, KDF1, SIX4, SLC22A3, LRIG2, RGL1,
AIFM1, AMACR, MIEF1, MAVS, SLC6A16, TARS1, TMEM187, CCDC9B, P2RX6, PCNT, UCHL3, TMEM138, PAN2, EFEMP2, RANBP17, PCF11, SLC6A15, VSTM4, SAMTOR, EVA1B, DYNC1LI2, GAREM2, YPEL1, PRTFDC1, ZNF280D,
AOX1, CENPI, THEM4, EIF2AK2, FBXO32, BCL2L15, RPL7A, ZBTB5, TNFRSF10C, MT-CO2, PPIG, RSPH3, ANO10, HAMP, PSMD13, RNF180, BLZF1, BICC1, PACSIN3, ANKFY1, GID4, MAP7D1, GRAMD1C, DIXDC1, MUC20,
PLCXD3, CLUH, ZNF518B, NAA15, REEP6, PDZD11, RAP1A, COG7, MTUS2, RAB37, RPS6KA6, RAB30, H2AC21, CEP350, MTRR, LCORL, VGF, YY2, TBC1D2B, F5H5A5, CPT1B, HEPN1, ARL6IP1, FABP3, REDIC1,
DSEL, SRP14, KRTAP21-3, CCDC74B, OSBPL9, LUC7L3, F5H7K9, MAEL, LINC01548, GPR174, ZC3H11A, SLC35D3, CD38, WDR25, HOXA4, ZNF276, NUDT11, HDAC8, CPM, PRELID3B, ELAVL4, UTP23, ASPM, ANKRD49, KLK10,
STK35, NACAD, SEZ6, ASAH2B, NDST4, ARSG, COPS4, PREB, SYT4, VAMP5, CLPTM1L, KEL, SULT1C3, TJP1, NIPSNAP3A, FOXN1, FBXO45, CLYBL, TRAM2, FAM111A, FAM168A, HEY2, ZNF763, CPEB4, HSD3B7,
NOXRED1, TCEAL4, VMA21, IFT22, PKNOX1, TMEM70, SUMO2, IHO1, CAMTA1, PDS5A, TEX29, NUS1, C2CD2L, KIAA1614, MPHOSPH10, WDR82, SPAG4, USP40, COL1A1, SFTPD, MRE11, PABPN1, PLEKHA8, STRADB, TTC31,
WWP1, RND2, KLHL29, BMP7, DRC8, GPR176, ZNF503, SOST, HLA-C, PRR32, CEP97, OPRD1, CATSPERQ, FMO1, CENATAC, TBC1D12, SLC35C1, RIPK2, GGT5, TBATA, LAMTOR5, SUPT5H, SLC11A1, ERCC6L2, RNMT,
PCDH11X, PODXL, PCM1, LTV1, C6orf132, OR51Q1, STX1B, KRTAP22-2, TYW2, N4BP3, TRIM11, LBX2, LAYN, SLIRP, ZNF34, ZCCHC14, CCDC127, MORF4L2, ERH, RCOR1, MED15, LBH, WNT7B, OR7C2, RAB40C,
SPEN, HERPUD2, NDUFA3, EFHD1, DOHH, PDGFRB, RTBDN, TINAGL1, LLPH, PCNX2, LDOC1, TMEM231, APPBP2, G3BP1, CENPW, COX20, TCF12, TXNDC9, DNAJA2, ARK2N, TMEM131L, TIMCC, REPS2, NUMB, ELOB,
FCAR, HAPLN4, MYF5, ADAMTS8, FAM110B, CFI, WNT7A, ABCD2, LEAP2, GIP, CES1, VAV3, HAX1, APBA3, HADHB, BCAS3, RAB12, STAC3, ADAD2, KTN1, PDIA3, CD200, GALNT18, NPIPA3, TNS1,
UNC79, RUNX3, FZD7, GABPB2, TREML2, NEMF, CKS2, OGG1, CHRNA7, CCDC144NL, GDF10, F5, SLC7A2, UHMK1, ROR2, YES1, RPL28, C8orf48, FBN1, SLITRK2, OLA1, EIF3F, PIM1, DNAJB4, CEP85,
NDNF, PAK4, CPNE6, CRH, OTOS, COMMD10, KCNK5, CLSTN2, OR2M4, TMEM140, GFPT1, EPC1, GINS2, MDS2, LRCH4, ZNF431, GOLGA6B, MIB1, ARMCX4, OMG, PLD2, ATOX1, TAGAP, DTHD1, SURF6,
PRKCD, HPF1, GAGE12H, FBXO33, C5AR1, POFUT1, LRFN5, TNFSF4, OTX2, ADGRA3, LOC728763, CLTC, SEMA5B, ZSCAN9, VSTM2A, MED31, NHSL1, MYL6, SHTN1, PHF13, RAD18, NRG3, HAPSTR1, IFI27L2, SQOR,
N4BP2, C19orf47, CLEC2B, KIF11, HJURP, BICRA, P2RX7, ACAT2, ADGRG1, INPP4A, NANP, SSB, CCDC78, LRRC4, AMOTL1, PSMD12, MT1X, DPP10, NAA10, VCPIP1, TMPO, SLC4A4, NDUFAF7, USP30, GBP5,
ABCA7, ZSCAN4, OTOP2, PRSS57, OSMR, ALG12, CNTNAP3, ATP13A3, EDA, LOC100506302, FGF11, CRACR2B, PRPF38A, HDGF, IDO1, IQGAP3, CDK2, PIMREG, ORMDL1, SIPA1L2, FBXL15, ZNF100, ATP8B2, SMG8, SLCO2B1,
SUV39H1, ATP2A3, BRINP1, ITLN1, TRPM7, DOK6, CDC23, AL583828, RGS10, PIGX, RWDD2A, PLEKHO1, RGPD3, ATN1, MITD1, MROH1, UTP6, MAPK4, ARRDC3, SLC9B1, STAU1, ENG, PIK3R1, KCTD1, CMSS1,
RAP1GDS1, USP17L20, PGD, KIF19, KLK7, BCL2L12, CSKMT, EHD4, PRAMEF12, SLC28A2, GARNL3, HOMEZ, EMX1, PPP1CC, GREM2, NYNRIN, SNX8, PNPLA4, ZNF709, YWHAZ, ZNF609, C1orf56, ELOA3BP, SLC51A, VPS4B,
DGKB, OR10AD1, ULK1, DLGAP3, SKAP2, ATP5F1EP2, ZNF181, TIMELESS, CEP78, YLPM1, COX15, AKT1, PNMA8A, KDM5B, KLC1, HOXA6, LRRC10B, ZNF689, GALNT12, HSPA14, STPG3, MAGED2, UPP2, NR5A2, TASOR,
PLA2G2D, RRP8, TCEAL9, DDX41, CDH4, SLC25A6, B1B108, GIMAP6, C9orf85, DAPK2, BCDIN3D, ABCG8, USP33, CTSL, LHX6, PDIA6, PLCXD1, HFE, RTN4RL1, TESPA1, MID1IP1, TSPAN32, ABRAXAS1, WDR73, PERM1,
PRAM1, CYP7B1, PPM1N, PTPRM, KCNG4, IL17RE, STK4, DENND6A, N4BP1, STK32B, ARHGEF17, ZNF383, LAMTOR1, RNASE2, OR5L1, LOC101060440, CEP120, ABCC10, B3GNT7, ZMPSTE24, DENND4B, HDHD5, ZHX1, TMC3, CLN6,
TMBIM6, ATPSCKMT, MOB1A, EPHA5, DDO, CATSPERZ, IPPK, NCBP1, HEMGN, CDK1, GRM8, NPM1, VXN, ENGASE, PGBD3, RGS16, AKT1S1, C6orf58, CACNA1B, COX5A, SRP72, LNX2, SLC4A11, TMEM160, SNRPD3,
DYRK1A, CDH12, DVL1, ESD, RASGEF1A, ARHGEF11, NAMPTP1, ZMYM1, ABHD3, CCNI, ETHE1, ECH1, KRT5, HOOK2, MRPL45, TRIM9, RASL10A, DDHD1, H2AZ1, TRIM59, EIF4E1B, CLPX, DHRS9, WNT10A, KIR3DX1,
VEGFD, EPO, IQCF5, BYSL, CEP70, ZNF341, SMIM10, PIGS, SPATA7, RHOD, COQ6, SNRNP25, ATP1A2, TPSG1, ESF1, NDUFS8, SIPA1L3, ACAD9, TRAF3, GLRX2, PPP1R1C, TRAPPC11, IKZF3, DSCC1, TSTD2,
NR2F1, SGO1, RANBP3, COPS2, DUSP2, ACE2, ACSM5, GLIS1, HPS4, C4orf51, CLEC7A, CFAP20, OLFML2A, ATP6V1H, LCT, DUSP29, TRUB2, ANXA7, GLTP, MYL4, CPSF7, PXN, SPIN4, ZBTB16, NECAB1,
TPRG1L, PTCHD4, ZNF502, TBL1X, CHMP7, EARS2, NXF3, PHYKPL, CBX5, AIP, SRGAP2, STAG2, VCF2, UFD1, CSK, KRTAP25-1, ASCL1, SGPL1, ISOC2, CREB3, NCR3LG1, KIF1B, ARRDC1, CLVS2, MAP6,
TERF2IP, DDX60, MVP, PLXDC2, IGF2BP1, RPS15A, ADM2, LITAF, EFCAB14, VWA5A, STAT6, GPRC5A, ZBED8L, BBOX1, ASPN, SELENOW, NOP10, ZWINT, NEURL2, ITGB1, IL4R, HMGB3, CCDC93, GPN3, PEX26,
TIMMDC1, BUD13, FAN1, ZNF649, DNAAF2, MYH7B, CTXN1, TBX4, GTF3C6, PICK1, SCPEP1, ARSK, ENTPD4, TRPT1, RNF185, KCND3, SLC23A2, APOBEC3D, GGT7, PSMD2, PTPRN, MON2, CKAP2, SORBS3, AACS,
CRAT, EMC6, CLPTM1, KIF15, GABRD, CEP15, PSME3IP1, CYB561D2, TST, MTSS2, CCT3, HSPB8, NOVA1, GNAT2, DEPDC5, SCN1A, PTH2R, PIGG, CBR4, THAP10, GOT2, BCL2L2, TOPBP1, CEP57L1, RPL35A,
USP12, OR5A2, ZNF143, RUNX1, FCER1G, PTPRZ1, CYP2J2, PITPNB, NDRG2, KCNJ1, WHAMM, IRF1, SLC25A32, VSX2, NAA80, MIF, POLR2J3, IMPA1, KCNH2, DKC1, HSPBP1, SLC12A4, CTXN3, HEATR6, RBCK1,
RBFOX3, ISLR, MIGA1, CDHR2, LAMTOR3, FKBP15, ANKRD18B, INO80C, GDAP1L1, KRTAP9-8, TOP1, FAM43A, CCDC180, ANAPC1, ARID1B, TYROBP, SLC25A4, LRRC37A, DECR2, TMEM128, PMFBP1, ITPRIPL2, FSAF1, WDR89, PIN1,
MN1, XPO4, BLTP2, EPGN, RAB3A, TLN1, CANX, TSG101, BCL10, ADAP2, RGN, APLN, MMP16, TIMM29, PLOD1, MAGEA11, DPH5, CNPY2, RCL1, NOTCH3, TMEM134, CTR9, CCDC186, LMOD3, SYT15,
KRTAP9-6, C11orf86, ZC4H2, PRX, DTYMK, CPED1, CLK4, MYO5C, PGS1, SYTL1, GRWD1, KDM4D, TERF1, AFF2, FAM241A, BABAM1, HAUS6, PRCC, CD244, H1-5, OXSM, PUDP, NSG2, CDH22, CDKN2D,
PYGO1, FAM117B, SYNGR1, BUB1, CCL21, ZNF607, FNBP4, ADCY3, SPEF1, VPS51, PNN, CRHR1, GABBR2, ARHGAP19, VTI1B, PPP1R15A, RYR2, MEGF11, CH25H, DMBX1, WSCD1, GZMM, WSB1, GPRIN2, RGR,
CATSPERE, CD47, CHRD, ST18, PARP14, ENPP2, MBD2, PFKFB3, KDM8, PHLPP2, LACTB2, CPA3, SRP19, ARHGAP23, CALML4, CD302, MEI1, SCML1, VAT1, YBX1, CKAP2L, CKB, LINC02907, GLRX, KIAA0753,
C1QTNF7, CACNG2, PAN3, PSEN1, RUVBL2, TMEM64, CERS2, ATP9B, BANF2, TXNDC12, SCAPER, CA2, RCCD1, CHST8, IZUMO2, NIN, CSTF1, LOC728741, CHLSN, NEXMIF, TPH1, GLYATL3, MYO1G, MUSTN1, SLC20A2,
SLC60A1, ZNF69, MCCC2, PPP1R3E, SCRN1, FNIP2, DTX4, TRIP10, KIFC3, E7EN36, INPP4B, JAGN1, NLK, ZNF823, CHRM3, PUM1, MAP4, LRRC57, NME7, HUNK, GARIN6, TMEM121B, ZNF831, CEACAM6, KMT2A,
LMX1A, AURKAIP1, TM2D1, CREG2, FIBP, SULT1A1, NASP, TSPAN5, SCRIB, GET4, FBXO43, RNF7, MDK, SERPINB12, CD1D, OR51G1, ZNF148, YEATS2, CPSF6, RUNDC3A, CSTPP1, SLC7A5, TM9SF2, P3H1, ADRA2A,
CDCA7L, NAPEPLD, METAP1D, NEU3, SNX27, POPDC1, RNF4, POGZ, PSMC5, ZBTB35, CDK11A, CDV3, GTF2A2, EXO5, PNO1, ANKRD10, TMEM229B, AEN, DRG1, CPLX4, SS18L1, SSH2, WDR31, LINC02875, TFAP2C,
LDLRAD4, CNOT7, RTL5, FZR1, RGCC, SLC36A1, PRIMA1, DLG1, PRLH, SIKE1, ANKS3, SPTLC2, CREBRF, MTHFR, CTU2, TMEM174, DEXI, KAT8, ZC2HC1C, ZNF445, SEC61G, MYH10, YTHDF1, USP36, RPUSD2,
PHLPP1, WIPI2, MOAP1, PARP2, KCNJ8, ARF6, PITPNM2, ZNF138, SLC46A3, ZNF710, ECI1, PYROXD1, FXYD2, FBXW7, DNAJC6, ESS2, RASGRP1, ZNF577, HMCN2, ZMYND19, POLD1, CD300LF, SEZ6L2, GLDN, MMP2,
ATP13A4, ORM1, AAGAB, ING2, RGS5, LRRC36, LY6K, KPNB1, SF3B4, ZBTB25, RPL36A, PDP2, HECTD3, TEDC1, PAFAH1B1, IL15, FAM89A, CDK7, ZNRD2, MSLN, TNFSF13B, SNX10, ZNF644, ARAP3, PLEKHA4,
GLUD2, ADGRF2P, DLX4, GZMA, DPY30, FOXP4, MISO1, ZNF239, HCRTR1, STK10, NXF1, MBD6, PVR, IL18RAP, CALML6, PRPF6, FIP1L1, NIF3L1, RARS2, NUP35, TMEM203, SLC67A1, DKK2, EXOSC2, FBXW2,
CEPT1, TTF2, LYPLA1, RNF19B, TRIM25, LMF2, EIF3C, NAV3, NIBAN3, SCARA5, PIAS4, CHPF, POLR2A, MALSU1, BBS10, HS6ST2, ZNF497, HS6ST1, SNAPC2, ATXN1L, UQCR11, CFAP70, KLHL27, RAB29, RLIM,
FBXO15, TLCD2, ZNF805, IGFL4, KRT18, ADGRL4, PTPN4, VASH2, POLR1E, UBXN6, PRP4K, PLA2G6, PCID2, MYL1, GKN1, COL9A2, ILF3, HAUS7, MTUS1, RHBDD3, BCKDK, H2BC26, ZFX, SRFBP1, OR10X1,
FYN, MMRN1, VAPA, SLC25A36, ARHGAP33, CXCL14, SERGEF, BAALC, ZNF548, TMEM100, TGIF2, SLC25A19, ALMS1, CAMK2D, ANKIB1, ZNF516, H2BC15, GPS2, KCNH1, TP53TG3C, ZNF684, LGI3, C1QC, SLC49A3, RBM24,
LY9, CCT5, FAM9C, ZNF365, SCNN1B, EPB41L5, G5E958, KRI1, CRACR2A, EMC4, TUBG2, LINC01620, PLAUR, LRRC4B, TOP2A, PSMD3, CLPS, FUT8, LIN7C, MBTD1, SEMA6C, STAM, INPP5F, ARHGAP44, APCDD1,
TFE3, DIP2C-AS1, TXN2, CYB5A, SOWAHA, CASKIN2, INIP, MAST1, OMA1, CAPRIN2, NUDT22, GPR137, RNF187, SGIP1, INSR, SOCS2, SPAST, MEIOB, SLC10A3, RPH3AL, AK9, SKIC3, PIP5K1A, RNF38, L2HGDH,
KCNS3, NKAPD1, GAGE12J, MAX, USP9Y, ARHGEF18, LAPTM4A, GALK1, MAGIX, METTL14, TCERG1, UGT3A1, NHLRC2, LRRC43, TRAIP, ANKRD13C, ERG28, POR, RIC1, SFXN2, SERPINB1, VAMP8, PHLDA3, SPDYE4, RSL1D1,
HNRNPR, DLGAP2, RIPOR3, ART4, GCA, ANK2, RBM27, SCUBE3, KLF12, DGKH, GFAP, PPP1R3D, ATXN2L, SENP5, TEX14, NEO1, COL23A1, POU6F2, ACAA2, GCNT4, NDUFA1, ASAH2, RPL8, LRRC46, PTCD3,
GRAMD2A, TMOD2, ALG10B, TTC39B, SCN2A, MAGED1, TP53, KNOP1, SYNDIG1, PRDX2, DTWD1, CIB2, MIOX, GLIPR2, GALE, RAF1, ATP8A2, CD44, KLK5, ZFP3, OLFML2B, NHERF1, KCNK15, CT47A2, DNAI4,
SMG7, ASS1, PDXP, SNX13, ECHDC2, SEPTIN1, ACER3, DENND1A, C22orf15, PLCD3, ABCA2, DDI1, PEDS1, CRYBA2, DYRK2, DNMT3A, KCNH5, CSMD2, MOBP, CRTC1, DLG5, KMT2E, GCSAML, DGAT1, FHDC1,
KCND2, C18orf54, CCR10, MAP2K2, FLNB, TRPC4AP, CERS3, LATS2, GRB2, COL25A1, COPS7A, SOX12, IQCC, PLXNA1, EEA1, MAN2B2, FBXO8, NAP1L6P, GJA10, SHANK3, CEP63, MCM8, LIMK2, STAU2, PDE1A,
TTC9C, PNPLA5, AHNAK, STK38L, RAI2, EXOC1, FHL2, FUCA1, MTRFR, ZNF846, PTPN12, TRIB2, ATP8B4, TAF8, ALDH1B1, SERBP1, PLAAT1, IVNS1ABP, TIA1, TGFBR2, OR51J1, TARS3, NAMPT, SH3RF2, SLC66A2,
SYNE3, DLEU1, COPS3, CRYZL1, STRIP2, E2F4, H2BW1, SMG1, DCHS2, TTLL10, MYADM, DPM3, GHRHR, TESC, SWT1, CDK8, ISY1, PHAF1, AGFG1, MAML2, TMEM154, PTRH2, NEK5, SEC22C, COL5A2,
ABHD13, SLC25A46, KIAA1191, TMC6, C5orf22, CHRNA3, ARHGAP42, TLCD3A, HEATR9, SC5D, TMEM181, PAICS, OPN4, CHST5, CCNB2, TFG, OPALIN, FAIM, SLC45A4, RAP1B, IARS1, CCDC190, SLC25A27, NDC1, ZNF490,
ALDH7A1, GARIN2, ZNF417, TOMM34, GFER, TOR4A, SAMD9L, NAB1, ARHGAP30, MTFMT, UTP20, SGCG, FABP1, HES2, SLC7A10, WAS, SLIT2, NXPH1, ACTR2, EFCC1, SPATA25, MLX, KLF15, TRIM65, FUBP3,
COL6A5, LRP5L, ITPKC, HTR2B, NSFL1C, DERL3, GMNN, ZNF576, PRMT9, CES3, RUSC1, RAB39A, GRN, UBE2O, SND1, LRRCC1, TCTN1, IQGAP2, NUP37, MED21, ARL14EP, KAZN, DGCR6L, KLK14, RNF112,
HAGHL, NME3, SH3BGRL, MKRN1, CAMKK1, METTL24, CDC37, HTRA2, AMBP, ANKK1, OR51D1, SNU13, EREG, RBMS3, NTNG2, FASN, DLC1, BEX3, H2BC18, PON3, HTR2C, PTF1A, ATXN7, GLO1, ADGRA1,
PTEN, LDHAL6A, PISD, KLRC4, DTWD2, MSS51, CPNE7, COX7A2L, ATP1B3, MAPK11, RHBDF1, ZNF484, TCEANC, PIK3R5, CYP2D6, NQO2, NKAIN4, LRRTM1, INTS5, CTNND1, NXNL1, EPHA6, SLC25A53, ZNF605, TBX15,
NSD3, DACT2, SLC15A3, C1orf141, SPPL3, BTN2A1, DMAC2, CUTC, MRPL41, MDN1, COQ4, ZNF594, GNA11, CNNM1, UPK3B, PRDM5, SPDL1, SIRT5, SHISA4, RAB33A, BHLHA15, TDRD3, CLEC1A, GPRASP2, IGFBP5,
FRS3, NUP155, OR4C15, PPT1, TARBP1, TMC5, ADAM8, SRRT, SSU72, MARVELD3, WDSUB1, DNAH17, MRPS27, CCDC66, PTPN3, ATPAF1, FBXL9P, CACNG3, ABCE1, MBLAC2, ANPEP, RALGAPA1, APH1A, RASSF2, GALNT10,
ELOA, TMEM102, MCMDC2, INPP5D, ZNF77, BDH2, DNMT3L, PEA15, CLRN3, CR1, CCDC92, ATP5MC2, OBI1, PTPRD, TMEM176A, ANKRD24, BTBD17, ELMOD1, UBN1, SLC2A2, PPP2R2C, RIMKLA, TEKT1, CRYL1, USP38,
CHMP2A, INTS8, BAG3, KMT2C, CDC34, PIDD1, TPR, CARTPT, YO026, ZNF670, SLC6A3, PAK5, PRSS55, OGN, SLC37A3, E9PE83, ZNF362, NAT8, NINJ1, DUSP13B, SHC4, SEC11A, WDR26, PDGFB, GCN1,
THUMPD2, WDR37, CA11, FEZ1, PSMD8, FASTKD4, IFNB1, CCND3, RAD9A, MRPS7, IRX2, TMEM260, PPARGC1A, SELL, ZNF93, CCDC106, ZNF385D, TPPP2, ZNF354B, UBE2D4, TCF3, TPBG, CIMIP6, LEPROT, PAXIP1,
CDH23, KCTD21, JADE1, KIFC2, BSX, TRH, DENR, TVP23A, RERE, ZNHIT2, TLR4, SMIM19, WASF1, H2AC14, CPSF3, CTNNA3, RPL26, CITED2, POLR2L, HSF2, BTD, CXADR, PLCG1, ZDHHC14, KCNE5,
NIFK, ADGRG7, TMTC4, CCT6A, AGL, LGR5, NDUFAF5, PTK2, PSMA6, ASPHD2, TTC8, HILPDA, WNT9A, ZNF613, RFC3, OPN3, DLG4, PRRC2B, MRGPRE, DMRTA2, CLASP2, SELENOS, ZNF385B, AMBRA1, PRDX6,
AMDHD1, RNASE1, CPS1, ABCB8, SOX8, SDHAF1, DUSP26, ADGRB3, SPZ1, AP1G2, TRAF2, NPTN, NUCLEOLIN, DAG1, LAT2, ELP1, ASB8, TMEM256, FAM27B, MPDU1, UBXN2B, RPUSD4, RANBP9, PHF20, MNAT1,
ATG3, LGMN, PNRC2, GPR82, LIN7B, B3GNT6, TRMU, G6PC1, NXPH3, BCL11B, LARP1, C8orf58, SPANXN4, MYO1D, CDC27, ZNF74, TACR3, RSL24D1, MANBA, MTM1, PSMA2, AFG2B, ASPDH, HRNR, ANAPC5,
TEKT5, BDNF, APOBEC4, SLC19A2, TERB2, IFT56, MYCL, EMILIN1, ERBB3, IQCJ, DCUN1D3, DHRS3, TMEM119, TMEM39B, PLGRKT, ZNF558, YAF2, MIS18A, SEC16B, PPP3CB, RPL22, PCGF5, FASLG, SNRPB2, LTC4S,
KAT7, SNAP29, FIZ1, TOMM7, U2AF2, GRB7, CNTNAP4, CST9, EEF2KMT, IL27, PDE7B, VIT, TTLL4, CDK18, THYN1, KNSTRN, SLC12A6, TMEM176B, CLCN2, SCFD1, SH3GL3, PAM, HMGCLL1, TENT2, ABHD14B,
LARS2, C4orf46, NATD1, FAM9B, GOLGA1, SAMD3, SULF2, SH2B2, CLOCK, KCNK10, GPR39, RHOH, CYSLTR1, PRRC2A, CARM1, QSER1, MTRF1, UQCC2, AFG1L, LZTS2, SH2D6, PYHIN1, AAK1, ATP2B1, ATP8B1,
E7ENX8, GPR155, PARP11, RIGI, TEAD3, VWCE, SPHK1, RFC5, DNMT1, MTREX, TMEM233, PNPLA7, F3, SEC63, CMTR2, VPREB3, MAP3K10, RNF215, TSPAN6, ZNF444, NR2E1, GATA6, GNA12, CIB3, ARHGAP22,
PCDHB8, SNUPN, PRRX2, TMEM59L, SLC7A4, MS4A8, CDKN2A, FA2H, INTS11, DTNBP1, SLC4A1AP, ATAD2B, RELN, FAM89B, RHEB, KCNT1, TMEM65, POSTN, KLHDC7B, CHCHD1, KAZALD1, TIGD7, FOXO3, CDC50A, SKOR1,
GAS6, DALRD3, KHK, LINC02914, SUDS3, SPIRE2, OR13C3, ZNF483, ZSWIM6, ZMAT3, PRKN, THADA, C9JKK2, PIGU, AHSG, SPAG1, JMY, ZC3H15, ALDOC, CACNA1A, SLC29A3, SLC15A1, TIMM50, PPIE, AOC3,
YJU2B, C6, MPLKIP, RTF2, FGFR2, GARIN4, RNASEH1, BST2, THAP5, ATP6V1A, RDH16, CCDC85B, YIPF7, BUD23, TPSD1, NUBP2, LY75-CD302, METTL25B, PTBP2, KATNIP, AGXT, DPH3, ACP6, TARS2, PPP1R12A,
ABCA13, SP140L, IKZF5, REP15, NSA2, COL12A1, PSMB2, FOXD4L4, SGSH, ATP6V1F, NHP2, FGF5, ZBTB4, TRIM42, ASIC4, VPS37C, DPPA2, VWA8, GNAS, TRAF7, PAPLN, NLRP5, TCF21, QTRT2, DCTN5,
CIMIP2A, PAGE3, ACOT9, SCAF4, KDM5A, SLC13A3, TXNDC11, FLT3, ZFYVE1, STK39, CDH8, FERMT2, ARG2, TUBGCP4, OGDH, REL, GNAI1, SUSD1, CERKL, ZNF652, LRRC8C, L3MBTL3, RPL13A, MEN1, ARHGDIG,
RPAP1, NCBP2L, ZSCAN29, GARIN1B, PGM2, RPL21, CFAP206, RTN2, TICAM1, ERC1, P2RX1, ITGA9, TNFRSF12A, JUP, MEIS1, WFDC5, TRIM24, IGFN1, HMCN1, SLC6A13, SHROOM4, NWD2, PLAGL1, SHOC2, AFG2A,
SMARCD1, KIF25, CHRM4, FAM184A, FUT2, LRRIQ1, RPSA2, AGBL1, MAGEB1, KLF3, UBE2Q1, DUS1L, BTN3A1, RPL34, KIF2A, SIRT7, Q9P184, SLC1A2, APC2, ETF1, IRS2, FOXO6, ZNF454, NDUFAF6, SOX13,
GMFG, PFDN2, DNAH6, UXT, TRIM14, ZCRB1, MMP28, TP53TG5, LGALS3BP, WWC3, MUC1, RPL22L1, SAP130, MANSC1, WDFY3, PSMD4, PROCR, FRMPD1, GTF2H2, ADNP, CST8, APPL1, TMEM87B, BRD3, GBP2,
TRAPPC2, FOXN4, UTS2, PROSER1, CDK13, SLC17A4, TMEM150C, TLE5, TBC1D31, EGF, TWNK, ZFTRAF1, NPAP1, TMEM131, DMP1, NF1, PSRC1, CUL7, GPR107, SLC52A2, MRPS26, CAMSAP2, RAB11FIP4, PER2, HCFC1,
RXRB, HEATR4, ACTG1, JKAMP, LRRC3B, ARFRP1, TRMT5, E7EP86, CIMIP2C, FAM171A2, TMX3, ARMH1, MOCS1, FOXD3, WDR49, SMCO4, TASOR2
